# TG(20:3n6/18:3(6Z,9Z,12Z)/20:5(5Z,8Z,11Z,14Z,17Z))

Organism: Homo sapiens
Source: Harmonizome dataset HMDB Metabolites of Enzymes
Set type: metabolite
Association: protein-metabolite associations by manual literature curation
Measurement: association by literature curation

Genes (34):
- APOA1 (apolipoprotein A1)
- APOA4 (apolipoprotein A4)
- APOA5 (apolipoprotein A5)
- APOB (apolipoprotein B)
- APOC3 (apolipoprotein C3)
- APOE (apolipoprotein E)
- CD36 (CD36 molecule (CD36 blood group))
- CEL (carboxyl ester lipase)
- CES1 (carboxylesterase 1)
- CETP (cholesteryl ester transfer protein)
- CPT1A (carnitine palmitoyltransferase 1A)
- CPT1B (carnitine palmitoyltransferase 1B)
- CPT2 (carnitine palmitoyltransferase 2)
- DGAT1 (diacylglycerol O-acyltransferase 1)
- DGAT2 (diacylglycerol O-acyltransferase 2)
- LIPA (lipase A, lysosomal acid type)
- LIPC (lipase C, hepatic type)
- LIPE (lipase E, hormone sensitive type)
- LIPF (lipase F, gastric type)
- LIPG (lipase G, endothelial type)
- LPL (lipoprotein lipase)
- MGLL (monoglyceride lipase)
- MOGAT1 (monoacylglycerol O-acyltransferase 1)
- MOGAT2 (monoacylglycerol O-acyltransferase 2)
- MOGAT3 (monoacylglycerol O-acyltransferase 3)
- MTTP (microsomal triglyceride transfer protein)
- P4HB (prolyl 4-hydroxylase subunit beta)
- PLB1 (phospholipase B1)
- PNLIP (pancreatic lipase)
- PNLIPRP1 (pancreatic lipase related protein 1)
- PNLIPRP2 (pancreatic lipase related protein 2 (gene/pseudogene))
- PNPLA3 (patatin like domain 3, 1-acylglycerol-3-phosphate O-acyltransferase)
- PNPLA4 (patatin like domain 4, phospholipase and triacylglycerol lipase)
- SLC27A1 (solute carrier family 27 member 1)

Link: http://www.hmdb.ca/metabolites/HMDB53853
